# PD179622

Organism: Homo sapiens
Source: Probes & Drugs

Targets (4):
- RORC (RAR related orphan receptor C): biochemical pActivity 4.85
- PDGFRA (platelet derived growth factor receptor alpha): biochemical pActivity 5.64
- PDGFRB (platelet derived growth factor receptor beta): biochemical pActivity 5.03; cellular pActivity 5.03
- HTT (huntingtin): biochemical pActivity 5.05
